SLC18B1 (Homo sapiens): relations recorded in curated interaction databases

SLC18B1 interacts with BACH1 (BioGRID) [PMID 35271311]; ELAVL1 (BioGRID) [PMID 19322201]; F2RL1 (IntAct/BioGRID) [PMID 28298427]; LAMP1 (BioGRID) [PMID 35271311]; LAMTOR2 (BioGRID) [PMID 35271311]; LAMTOR5 (BioGRID) [PMID 35271311]; USP10 (BioGRID) [PMID 35271311].